GO term: GMP metabolic process
Species: Arabidopsis thaliana
Database: Gene Ontology annotations
Description: The chemical reactions and pathways involving GMP, guanosine monophosphate.
Identifier: GO:0046037
Synonyms: GMP metabolism
Parent terms: is a purine ribonucleotide metabolic process; is a purine ribonucleoside monophosphate metabolic process
Child terms with annotated genes: GMP biosynthetic process (5)
Aspect: biological process
Evidence codes: IEA electronic annotation

Genes annotated directly: involved in, IEA (4):
- GK-1 (guanylate kinase 1)
- AT3G06200 (P-loop containing nucleoside triphosphate hydrolases superfamily protein)
- AGK2 (guanylate kinase)
- AT1G63660 (GMP synthase (glutamine-hydrolyzing), putative / glutamine amidotransferase)

Further genes annotated to more specific terms (4):
AT1G70570, AT1G16350, HGPT, AT1G79470
